Pyrobaculum filamentous virus 2: curated Gene Ontology annotations
Source: UniProt-GOA
Evidence codes: IDA direct assay

helical viral capsid (cellular component, GO:0019029)
- PFV2_gp21 (Major capsid protein 2): located in, IDA PMID:32368353
- PFV2_gp20 (Major capsid protein 1): located in, IDA PMID:32368353

DNA binding (molecular function, GO:0003677)
- PFV2_gp21: enables, IDA PMID:32368353
- PFV2_gp20: enables, IDA PMID:32368353
